# nutrient uptake: absent (lactate)

Organism: Saccharomyces cerevisiae S288C
Source: Saccharomyces Genome Database phenotype annotations

Genes whose perturbation gives this phenotype (1):
- JEN1 (monocarboxylate/H+ symporter): null, classical genetics PMID:10198029; null, classical genetics PMID:11536335

Parent terms: is a nutrient uptake: absent
